Organism: Drosophila melanogaster
Source: Gene Ontology annotations
Aspect: biological process
Further genes annotated only to more specific terms: 334
Evidence codes: IMP mutant phenotype

Genes annotated directly (1):
- Dll (Distal-less): involved in, IMP PMID:2564639

GO term: imaginal disc-derived appendage morphogenesis
The process in which the anatomical structures of appendages are generated and organized. An appendage is an organ or part that is attached to the trunk of an organism.
Identifier: GO:0035114
Parent terms: is a appendage morphogenesis; part of imaginal disc-derived appendage development
Child terms with annotated genes: antennal development (27); imaginal disc-derived wing morphogenesis (281); imaginal disc-derived leg morphogenesis (70); haltere morphogenesis (2)
